# ICA

Organism: Homo sapiens
Source: Probes & Drugs

Targets (5):
- KCNN1 (potassium calcium-activated channel subfamily N member 1): cellular pActivity 7.37
- KCNN2 (potassium calcium-activated channel subfamily N member 2): cellular pActivity 6.58
- KCNN3 (potassium calcium-activated channel subfamily N member 3): cellular pActivity 6.54
- MBD2 (methyl-CpG binding domain protein 2): biochemical pActivity 5.81; cellular pActivity 5.81
- MECP2 (methyl-CpG binding protein 2): biochemical pActivity 4.98; cellular pActivity 4.98
